Curated Gene Ontology annotations of one organism
Evidence codes: ISS sequence or structural similarity

mitochondrial inner membrane (cellular component, GO:0005743)
- MT-CYB (Cytochrome b): located in, ISS

Organism: Madoqua kirkii
